Gene set: cellular response to ethanol
Species: Homo sapiens
Database: Harmonizome dataset GO Biological Process Annotations 2015
Description: Any process that results in a change in state or activity of a cell (in terms of movement, secretion, enzyme production, gene expression, etc.) as a result of an ethanol stimulus. (Gene Ontology, GO_0071361)
Link: http://amigo.geneontology.org/amigo/term/GO:0071361
Set type: biological process

Genes (8):
ADCY7, CCL7, ITPR2, PRKAA1, PRKCE, SOD2, TP53INP1, UGT1A1
